ocular motor apraxia, Cogan type
Drosophila melanogaster, Alliance of Genome Resources disease annotations

An eye disease that is characterized by defective or absent horizontal voluntary eye movements, and defective or absent horizontal ocular attraction movements.

Identifier: DOID:0080849
Synonyms: Cogan's syndrome, type 2; COMA; congenital oculomotor apraxia; congenital saccade initiation failure; Ocular Motor Apraxia; Oculomotor Apraxia, Cogan Type
Parent terms: is a apraxia; is a Cogan syndrome
Evidence codes: IEA electronic annotation

Associated genes (4):
- Dscam1 (Down syndrome cell adhesion molecule 1): implicated via orthology, IEA based on dscaml1 (Dre)
- Dscam2 (Down syndrome cell adhesion molecule 2): implicated via orthology, IEA based on dscaml1 (Dre)
- Dscam3 (Down syndrome cell adhesion molecule 3): implicated via orthology, IEA based on dscaml1 (Dre)
- Dscam4 (Down syndrome cell adhesion molecule 4): implicated via orthology, IEA based on dscaml1 (Dre)
